Organism: Homo sapiens
Source: miEAA, miRPathDB GO Biological process mature

microRNAs (1):
- hsa-miR-146a-5p

microRNA set: lymph node development
